ngf
Homo sapiens, Harmonizome dataset GeneRIF Biological Term Annotations

nerve growth factor (beta polypeptide). This gene is a member of the NGF-beta family and encodes a secreted protein which homodimerizes and is incorporated into a larger complex. This protein has nerve growth stimulating activity and the complex is involved in the regulation of growth and the differentiation of sympathetic and certain sensory neurons. Mutations in this gene have been associated with hereditary sensory and autonomic neuropathy, type 5 (HSAN5), and dysregulation of this gene's expression is associated with allergic rhinitis. [provided by RefSeq, Jul 2008] (NCBI Entrez Gene Database, 4803)

Set type: biological term
Association: gene-biological term associations from literature-supported statements describing functions of genes
Measurement: association by literature curation

Genes (55):
- ACIN1 (apoptotic chromatin condensation inducer 1)
- AKT1 (AKT serine/threonine kinase 1)
- APOBEC3G (apolipoprotein B mRNA editing enzyme catalytic subunit 3G)
- APP (amyloid beta precursor protein)
- ARHGAP33 (Rho GTPase activating protein 33)
- BDNF (brain derived neurotrophic factor)
- CALR (calreticulin)
- CCNA1 (cyclin A1)
- CRP (C-reactive protein)
- CTBP2 (C-terminal binding protein 2)
- DUSP1 (dual specificity phosphatase 1)
- EGF (epidermal growth factor)
- ERBB2 (erb-b2 receptor tyrosine kinase 2)
- FGF2 (fibroblast growth factor 2)
- GDNF (glial cell derived neurotrophic factor)
- GRIA2 (glutamate ionotropic receptor AMPA type subunit 2)
- HIF1A (hypoxia inducible factor 1 subunit alpha)
- IGF1 (insulin like growth factor 1)
- IGF2 (insulin like growth factor 2)
- IL2 (interleukin 2)
- IL4 (interleukin 4)
- IL5 (interleukin 5)
- IL6 (interleukin 6)
- ITGA9 (integrin subunit alpha 9)
- ITGB1 (integrin subunit beta 1)
- L1CAM (L1 cell adhesion molecule)
- LEP (leptin)
- LGALS3BP (galectin 3 binding protein)
- MMP2 (matrix metallopeptidase 2)
- MUC1 (mucin 1, cell surface associated)
- MUC5AC (mucin 5AC, oligomeric mucus/gel-forming)
- NFE2L2 (NFE2 like bZIP transcription factor 2)
- NFKB1 (nuclear factor kappa B subunit 1)
- NGF (nerve growth factor)
- NGFR (nerve growth factor receptor)
- NISCH (nischarin)
- NOTCH1 (notch receptor 1)
- NTF3 (neurotrophin 3)
- NTF4 (neurotrophin 4)
- NTRK1 (neurotrophic receptor tyrosine kinase 1)
- NTRK2 (neurotrophic receptor tyrosine kinase 2)
- NTRK3 (neurotrophic receptor tyrosine kinase 3)
- PIK3CG (phosphatidylinositol-4,5-bisphosphate 3-kinase catalytic subunit gamma)
- RIT2 (Ras like without CAAX 2)
- TGFB1 (transforming growth factor beta 1)
- TGFB2 (transforming growth factor beta 2)
- TGFBR1 (transforming growth factor beta receptor 1)
- TLR4 (toll like receptor 4)
- TLR9 (toll like receptor 9)
- TNF (tumor necrosis factor)
- TRPV1 (transient receptor potential cation channel subfamily V member 1)
- UNC5D (unc-5 netrin receptor D)
- VEGFA (vascular endothelial growth factor A)
- VEGFC (vascular endothelial growth factor C)
- VGF (VGF nerve growth factor inducible)
